Disease: protein C deficiency
Species: Danio rerio
Database: Alliance of Genome Resources disease annotations
Description: A thrombophilia that is characterized by recurrent venous thrombosis and that has material basis in heterozygous mutation in the PROC gene on chromosome 2q14.
Identifier: DOID:3756
Synonyms: Hereditary Thrombophilia Due To Protein C Deficiency; Protein C Deficiencies
Parent terms: is a autosomal dominant disease; is a thrombophilia; is a blood protein disease; is a Inherited Blood Coagulation Disease
Child terms with annotated genes: Congenital Thrombotic Disease, due to Protein C Deficiency (1)
Evidence codes: IEA electronic annotation

Associated genes (2):
- proca (protein C (inactivator of coagulation factors Va and VIIIa), a): implicated via orthology, IEA based on PROC (Hsa)
- serpine1 (serpin peptidase inhibitor, clade E (nexin, plasminogen activator inhibitor type 1), member 1): marker via orthology, IEA based on Serpine1 (Rno)
